Schistosoma japonicum: curated Gene Ontology annotations
Source: UniProt-GOA
Evidence codes: IDA direct assay; IMP mutant phenotype; ISS sequence or structural similarity; NAS non-traceable author statement

extracellular exosome (cellular component, GO:0070062)
- C1L7Y4 (Annexin A13): located in, IDA PMID:38049816

host cell (cellular component, GO:0043657)
- C1L7Y4: located in, IDA PMID:38049816

membrane (cellular component, GO:0016020)
- C1L7Y4: located in, ISS
- P91799 (25 kDa integral membrane protein): located in, NAS PMID:9370241

mitochondrial matrix (cellular component, GO:0005759)
- SJCHGC01960 (10 kDa heat shock protein, mitochondrial): located in, ISS

plasma membrane (cellular component, GO:0005886)
- TOR (Tetraspanning orphan receptor): located in, ISS

calcium ion binding (molecular function, GO:0005509)
- C1L7Y4: enables, ISS

calcium-dependent phospholipid binding (molecular function, GO:0005544)
- C1L7Y4: enables, ISS

identical protein binding (molecular function, GO:0042802)
- C1L7Y4: enables, ISS

protein homodimerization activity (molecular function, GO:0042803)
- C1L7Y4: enables, ISS

female gamete generation (biological process, GO:0007292)
- C1L7Y4: involved in, IMP PMID:38049816

negative regulation of gene expression (biological process, GO:0010629)
- D8V162 (Transforming growth factor beta-1 proprotein): involved in, ISS

positive regulation of cell migration (biological process, GO:0030335)
- D8V162: involved in, ISS

protein maturation (biological process, GO:0051604)
- Q5DFU0 (Probable cytosolic iron-sulfur protein assembly protein CIAO1 homolog): involved in, ISS
